Pan-neuronal cell, Brain
Mus musculus, CellMarker 2.0

Papers: Conversion of Astrocytes and Fibroblasts into Functional Noradrenergic Neurons. Cell reports 2019 (PMID 31315047) | Comprehensive analyses of RNA-seq and genome-wide data point to enrichment of neuronal cell type subsets in neuropsychiatric disorders. Molecular psychiatry 2021 (PMID 34719691)
Tissue: Brain
Condition: normal

Marker genes (9):
- Ddc (dopa decarboxylase): experiment (PMID 31315047)
- Stmn3 (stathmin-like 3): experiment (PMID 31315047)
- Stmn2 (stathmin-like 2): experiment (PMID 34719691)
- Slc6a2 (solute carrier family 6 (neurotransmitter transporter, noradrenalin), member 2): experiment (PMID 31315047)
- Th (tyrosine hydroxylase): experiment (PMID 31315047)
- Tuj1: experiment (PMID 31315047)
- Dbh (dopamine beta hydroxylase): experiment (PMID 31315047)
- Snap25 (synaptosomal-associated protein 25): experiment (PMID 34719691)
- Slc18a2 (solute carrier family 18 (vesicular monoamine), member 2): experiment (PMID 31315047)
